TG(18:3(6Z,9Z,12Z)/20:1(11Z)/18:3(6Z,9Z,12Z))
Homo sapiens, Harmonizome dataset HMDB Metabolites of Enzymes

Link: http://www.hmdb.ca/metabolites/HMDB52999
Set type: metabolite
Association: protein-metabolite associations by manual literature curation
Measurement: association by literature curation

Genes (34):
PNPLA4, APOA4, PNLIPRP2, CPT2, PLB1, MGLL, APOC3, APOE, LIPG, MOGAT2, MOGAT3, LIPE, DGAT2, PNPLA3, DGAT1, APOA5, CPT1A, CES1, APOB, LPL, PNLIP, CPT1B, SLC27A1, PNLIPRP1, LIPC,
CD36, LIPF, APOA1, LIPA, MOGAT1, MTTP, CEL, CETP, P4HB
